GO term: hyaluronan synthase activity
Species: Pseudomonas aeruginosa PAO1
Database: Gene Ontology annotations
Description: Catalysis of the reaction: UDP-D-glucuronate + UDP-N-acetyl-D-glucosamine = [beta-N-acetyl-D-glucosaminyl-(1->4)-beta-D-glucuronosyl-(1->3)](n) + 2n UDP.
Identifier: GO:0050501
Parent terms: is a UDP-glycosyltransferase activity; is a hexosyltransferase activity
Aspect: molecular function
Evidence codes: IBA biological aspect of ancestor

Genes annotated directly (1):
- alg8 (glycosyltransferase alg8): enables, IBA
